# response to oxygen levels

Organism: Drosophila melanogaster
Source: Gene Ontology annotations
Aspect: biological process
Evidence codes: IBA biological aspect of ancestor; IEA electronic annotation

Any process that results in a change in state or activity of a cell or an organism (in terms of movement, secretion, enzyme production, gene expression, etc.) as a result of a stimulus reflecting the presence, absence, or concentration of oxygen.

Genes annotated directly (2):
- CG42260 (uncharacterized protein): involved in, IEA
- CngA (Cyclic nucleotide-gated ion channel subunit A): involved in, IEA

Genes annotated directly: involved in, IBA (5):
Gyc88E, Gyc89Da, Gyc89Db, Gycalpha99B, Gycbeta100B

Further genes annotated to more specific terms (70):
Adar, ago, Arl8, AttA, CG11779, CG9231, CHES-1-like, chico, CIA30, DptA, Drat, eas, eIF1, eIF2Bbeta, eIF2Bgamma, Eip93F, fau, gig, glob1, Gpdh1, Hph, Hr4, hry, Hsp23, Hsp70Aa,
Hsp70Ab, Hsp70Ba, Hsp70Bb, Hsp70Bbb, Hsp70Bc, IKKbeta, InR, Letm1, Mdr49, MESR4, MFS14, mir-190, mir-274, Mnn1, Mps1, Mrp4, Mrtf, msi, para, Phb1, phu, plh, Pmm2, Ptp61F, SH3PX1,
sima, Slh, Srlp, sty, Sur, tgo, Tim9b, tko, Tm1, Tmem214, Tom40, trp, trpl, Tsc1, tzn, UGP, Ulp1, Upf1, Vha68-1, VhaAC39-1

Identifier: GO:0070482
Parent terms: is a response to abiotic stimulus
Child terms with annotated genes: response to decreased oxygen levels (67); response to increased oxygen levels (9); cellular response to oxygen levels (33)
